# DIFFERENTIATED THYROID CANCER

Organism: Homo sapiens
Source: Enrichr library GWAS Catalog 2025
Set type: genes mapped to variants associated with a trait
Resource: https://www.ebi.ac.uk/gwas

Genes (9):
FHIT, FOXE1, MSRB3, NKX2-1, NRG1, PCNX2, SEPTIN11, STN1, VAV3
